Organism: Candida dubliniensis CD36
Source: Gene Ontology annotations
Aspect: cellular component
Evidence codes: IEA electronic annotation

Genes annotated directly (1):
- CD36_34770 (uncharacterized protein): located in, IEA

GO term: static microtubule bundle
A microtubule bundle that has a constant length, and in which microtubule sliding does not take place.
Identifier: GO:0099070
Parent terms: is a microtubule bundle
